Organism: Mus musculus
Source: Alliance of Genome Resources curated wild-type expression (part 3 of 6)
Aspect: anatomical structure

Genes expressed here, continued:
- Elk3: (TS23, RNA in situ); (TS22, RNA in situ) PMID:14681479
- mt-Nd3: (TS28, RT-PCR)
- Smim11: (TS22, RNA in situ) PMID:14681479; (TS22, RNA in situ) PMID:12466854
- Mat2a: (TS28, knock-in reporter) PMID:24194600
- Fhl4: (TS23, RNA in situ)
- Nr1d2: (TS23, RNA in situ); (TS22, RNA in situ) PMID:14681479
- Foxd4: (TS23, RNA in situ)
- Zfand5: (TS22, RNA in situ) PMID:14681479
- Pde6d: (TS22, RNA in situ) PMID:14681479
- Col16a1: (TS23, RNA in situ)
- Kcnj12: (TS28, RT-PCR)
- Pax4: (TS23, RNA in situ)
- Ezh2: (TS28, RT-PCR)
- Cttn: (TS23, RNA in situ)
- Ddc: (TS22, RNA in situ) PMID:14681479
- Tgm3: (TS28, knock-in reporter) PMID:24194600
- Ldhb: (TS22, RNA in situ) PMID:14681479
- P2ry1: (TS28, RT-PCR)
- F7: (TS28, RT-PCR)
- Axl (AXL receptor tyrosine kinase): (TS28, RT-PCR); (TS28, knock-in reporter); 1 more
- Ncf1: (TS22, RNA in situ) PMID:14681479
- Dgat2: (TS23, RNA in situ) PMID:21267068; (TS22, RNA in situ) PMID:14681479
- Robo2 (roundabout guidance receptor 2): (TS22, RT-PCR) PMID:32562756; (TS22, immunohistochemistry) PMID:32562756
- Cyb5r3: (TS28, knock-in reporter) PMID:24194600
- Pgap2: (TS23, RNA in situ) PMID:21267068
- Ssr2: (TS23, RNA in situ)
- Crispld2: (TS23, RNA in situ) PMID:21267068
- Azgp1 (alpha-2-glycoprotein 1, zinc): (TS28, RT-PCR)
- Rnf149: (TS23, RNA in situ)
- Tubb2a: (TS28, RT-PCR)
- Col8a1: (TS23, RNA in situ) PMID:21267068; (TS28, knock-in reporter) PMID:24194600
- Dag1: (TS28, RT-PCR)
- Hddc3: (TS28, knock-in reporter) PMID:24194600
- Cox7c: (TS28, knock-in reporter) PMID:24194600; (TS22, RNA in situ) PMID:14681479
- Aldh1a1: (TS22, RNA in situ) PMID:14681479
- Dlg5: (TS28, knock-in reporter) PMID:24194600
- Nars1: (TS22, RNA in situ) PMID:14681479
- Mrpl47: (TS28, knock-in reporter) PMID:24194600
- Adamts8: (TS23, RNA in situ) PMID:21267068
- Acat2: (TS22, RNA in situ) PMID:14681479
- Got1: (TS22, RNA in situ) PMID:14681479
- Upk1a (uroplakin 1A): (TS22, immunohistochemistry) PMID:39798644; (TS23, immunohistochemistry) PMID:39798644; 2 more
- Trim13: (TS23, RNA in situ)
- Synm: (TS27, immunohistochemistry) PMID:15265691; (TS25, immunohistochemistry) PMID:15265691; 5 more
- Nr2c2 (nuclear receptor subfamily 2, group C, member 2): (TS28, RT-PCR); (TS23, RNA in situ)
- Nid1 (nidogen 1): (TS28, RT-PCR)
- Cldn4: (TS28, RT-PCR) PMID:20844758
- Sox5: (TS23, RNA in situ); (TS22, RNA in situ) PMID:14681479
- Ets2: (TS23, RNA in situ); (TS22, RNA in situ) PMID:12466854
- Ccrl2 (C-C motif chemokine receptor-like 2): (TS28, RT-PCR)
- Ei24 (etoposide induced 2.4 mRNA): (TS28, RT-PCR)
- Fras1: (TS23, RNA in situ) PMID:21267068; (TS28, RT-PCR) PMID:17462874
- Idh2: (TS28, RT-PCR); (TS22, RNA in situ) PMID:14681479
- Chmp2a: (TS23, RNA in situ) PMID:21267068
- Klf6: (TS23, RNA in situ)
- Zfp263 (zinc finger protein 263): (TS23, RNA in situ)
- Kcna1: (TS28, knock-in reporter) PMID:24194600
- Hsf1: (TS28, knock-in reporter) PMID:24194600
- Btg3: (TS22, RNA in situ) PMID:14681479; (TS22, RNA in situ) PMID:12466854
- Zfp35: (TS23, RNA in situ)
- Foxa3: (TS23, RNA in situ)
- Slc35b4: (TS28, knock-in reporter) PMID:24194600; (TS22, RNA in situ) PMID:14681479
- Phf1: (TS23, RNA in situ)
- Cul5: (TS28, knock-in reporter) PMID:24194600
- Gnai2: (TS22, RNA in situ) PMID:14681479
- Slc26a2: (TS28, RT-PCR)
- Rfng (RFNG O-fucosylpeptide 3-beta-N-acetylglucosaminyltransferase): (TS23, RNA in situ)
- Fhl1: (TS23, RNA in situ); (TS23, RNA in situ) PMID:21267068; 1 more
- Zfp712: (TS23, RNA in situ)
- Foxf1: (TS23, RNA in situ) PMID:21267068; (TS22, RNA in situ) PMID:14681479
- Paqr7: (TS28, knock-in reporter) PMID:24194600
- Foxj1: (TS26, RT-PCR) PMID:28666954; (TS28, RT-PCR) PMID:28666954
- Psmd14: (TS23, RNA in situ)
- Nfic (nuclear factor I/C): (TS23, RNA in situ)
- Il6st: (TS28, knock-in reporter) PMID:24194600
- Pofut2 (protein O-fucosyltransferase 2): (TS22, RNA in situ) PMID:12466854; (TS22, RNA in situ) PMID:14681479
- Irx5: (TS23, RNA in situ)
- Ywhag: (TS22, RNA in situ) PMID:14681479
- Hgf: (TS28, RT-PCR)
- Pcdha: (TS22, RNA in situ) PMID:14681479
- Scarb2: (TS23, RNA in situ)
- Rnf225 (ring finger protein 225): (TS28, knock-in reporter) PMID:24194600
- Ubxn2a: (TS28, knock-in reporter) PMID:24194600
- Ets1: (TS23, RNA in situ); (TS22, RNA in situ) PMID:14681479
- Plcd1: (TS22, RNA in situ) PMID:14681479
- Dennd2d: (TS28, knock-in reporter) PMID:24194600
- Scaf4: (TS22, RNA in situ) PMID:12466854
- Rln1: (TS28, knock-in reporter) PMID:24194600
- Mical3: (TS23, RNA in situ) PMID:21267068
- Pygo1: (TS23, RNA in situ)
- Mmrn2: (TS28, RT-PCR) PMID:14996434
- Egf: (TS28, RT-PCR)
- Bud31: (TS23, RNA in situ)
- Macir: (TS28, knock-in reporter) PMID:24194600
- Runx2: (TS23, RNA in situ)
- Tnnt2: (TS24, RNA in situ) PMID:11331973; (TS24, western) PMID:11331973
- Il33: (TS28, knock-in reporter) PMID:24194600
- Flii: (TS28, knock-in reporter) PMID:24194600
- St6gal1: (TS22, RNA in situ) PMID:14681479
- Itga6: (TS28, RT-PCR)
- Cnot1: (TS22, RNA in situ) PMID:14681479; (TS28, western) PMID:21741365
- Rin3 (Ras and Rab interactor 3): (TS28, knock-in reporter) PMID:24194600
- Atp13a2: (TS28, knock-in reporter) PMID:24194600
- Gstp2 (glutathione S-transferase, pi 2): (TS22, RNA in situ) PMID:14681479
- Sh3rf1: (TS23, RNA in situ)
- Mef2d: (TS23, RNA in situ)
- Caskin2: (TS28, knock-in reporter) PMID:24194600
- Bad: (TS28, RT-PCR)
- Six1: (TS23, knock-in reporter) PMID:21968101; (TS23, RNA in situ)
- Cd40: (TS28, RT-PCR)
- Mipol1: (TS28, knock-in reporter) PMID:24194600
- Zfp1: (TS23, RNA in situ)
- Tmem129: (TS28, knock-in reporter) PMID:24194600
- Tagln: (TS28, knock-in reporter) PMID:20428474; (TS28, western) PMID:20428474; 3 more
- Drd2: (TS28, RT-PCR); (TS22, RNA in situ) PMID:14681479
- Sgta: (TS28, knock-in reporter) PMID:24194600
- Ninj1: (TS23, RNA in situ)
- Gart (phosphoribosylglycinamide formyltransferase): (TS22, RNA in situ) PMID:14681479
- Prss12: (TS28, RT-PCR)
- Baiap2: (TS28, knock-in reporter) PMID:24194600
- Atp5pf: (TS22, RNA in situ) PMID:14681479; (TS22, RNA in situ) PMID:12466854
- Foxo3 (forkhead box O3): (TS28, knock-in reporter) PMID:24194600; (TS23, RNA in situ)
- Rbm47: (TS23, RNA in situ) PMID:21267068
- Rtn3: (TS23, RNA in situ)
- Hacl1: (TS28, knock-in reporter) PMID:24194600
- Cux2: (TS23, RNA in situ)
- Exoc8 (exocyst complex component 8): (TS28, knock-in reporter) PMID:24194600
- Nek6: (TS22, RNA in situ) PMID:14681479
- Htr1d: (TS28, RT-PCR)
- Whamm (WAS protein homolog associated with actin, golgi membranes and microtubules): (TS28, knock-in reporter) PMID:24194600
- Palld: (TS28, RT-PCR) PMID:18924229
- Ptgs2: (TS26, RT-PCR) PMID:9362331; (TS28, RT-PCR) PMID:9362331; 2 more
- Klhl9: (TS23, RNA in situ)
- Prdx3: (TS28, RT-PCR)
- Nup37: (TS28, knock-in reporter) PMID:24194600
- Mylip (myosin regulatory light chain interacting protein): (TS22, RNA in situ) PMID:14681479; (TS28, knock-in reporter) PMID:24194600
- Npas4: (TS23, RNA in situ)
- Dlx4: (TS23, RNA in situ)
- H2-DMa: (TS28, RT-PCR); (TS23, RNA in situ)
- Ube2k: (TS22, RNA in situ) PMID:14681479
- Cfap97d2: (TS23, RNA in situ) PMID:21267068
- Olig2: (TS23, RNA in situ)
- Pwp2: (TS22, RNA in situ) PMID:12466854
- Nrk: (TS22, RNA in situ) PMID:14681479
- Cldn8: (TS23, RNA in situ) PMID:21267068; (TS22, RNA in situ) PMID:14681479
- Pold2: (TS28, knock-in reporter) PMID:24194600
- Plekha3: (TS28, knock-in reporter) PMID:24194600
- Pdk4: (TS28, knock-in reporter) PMID:24194600
- Rer1: (TS28, knock-in reporter) PMID:24194600
- Hemgn: (TS28, knock-in reporter) PMID:24194600
- Gpx3: (TS22, RNA in situ) PMID:14681479
- Lama1: (TS28, RNA in situ)
- Pfkfb4: (TS22, RNA in situ) PMID:14681479; (TS28, knock-in reporter) PMID:24194600
- Adk: (TS23, RNA in situ) PMID:21267068; (TS28, RT-PCR); 1 more
- Ap1m2 (adaptor protein complex AP-1, mu 2 subunit): (TS23, RNA in situ) PMID:21267068
- Nr1h3: (TS23, RNA in situ)
- Cdkn1c: (TS22, RNA in situ) PMID:14681479
- Tox (thymocyte selection-associated high mobility group box): (TS23, RNA in situ)
- P4ha3: (TS22, RNA in situ) PMID:14681479
- Arrb1: (TS28, knock-in reporter) PMID:24194600; (TS23, RNA in situ)
- Kat6b: (TS23, RNA in situ)
- Opn1sw: (TS28, RT-PCR)
- Sat1: (TS23, RNA in situ) PMID:21267068; (TS22, RNA in situ) PMID:14681479
- Zim1: (TS23, RNA in situ)
- Gpr151: (TS28, RT-PCR)
- Lox: (TS22, RNA in situ) PMID:14681479
- Piwil1: (TS23, RNA in situ)
- Sptlc2: (TS22, RNA in situ) PMID:14681479
- Adad1 (adenosine deaminase domain containing 1): (TS23, RNA in situ)
- Mrm3: (TS28, knock-in reporter) PMID:24194600
- Foxk1: (TS23, RNA in situ)
- Pax6: (TS23, RNA in situ)
- Clec3b: (TS28, knock-in reporter) PMID:24194600
- Met (met proto-oncogene, receptor tyrosine kinase): (TS23, RNA in situ)
- Scube1: (TS23, RNA in situ)
- Mllt3: (TS23, RNA in situ)
- Sntg2: (TS23, RNA in situ); (TS27, RNA in situ)
- Rnf112: (TS23, RNA in situ)
- Pou2f2: (TS23, RNA in situ)
- Mars2 (methionine-tRNA synthetase 2 (mitochondrial)): (TS28, knock-in reporter) PMID:24194600
- Pex5: (TS23, RNA in situ)
- Grb7: (TS23, RNA in situ) PMID:21267068
- Cda: (TS22, RNA in situ) PMID:14681479
- Dact2: (TS23, RNA in situ) PMID:21267068
- Cops3: (TS23, RNA in situ)
- Pitx3 (paired-like homeodomain transcription factor 3): (TS22, RNA in situ) PMID:14681479; (TS23, RNA in situ) PMID:21267068
- Ap3s1: (TS28, knock-in reporter) PMID:24194600
- Tab1: (TS23, RNA in situ)
- Nfatc4: (TS23, RNA in situ)
- Ddt: (TS28, knock-in reporter) PMID:24194600
- Uhrf1: (TS23, RNA in situ) PMID:21267068
- Hap1: (TS22, RNA in situ) PMID:14681479
- Hk2: (TS22, RNA in situ) PMID:14681479
- Zfp780b: (TS23, RNA in situ)
- Slitrk3 (SLIT and NTRK-like family, member 3): (TS23, RNA in situ) PMID:21267068
- Pou4f3: (TS23, RNA in situ)
- Ivl: (TS28, knock-in reporter) PMID:24194600
- Abracl: (TS22, RNA in situ) PMID:14681479
- Pttg1ip: (TS22, RNA in situ) PMID:12466854
- Znrf1: (TS23, RNA in situ)
- Slc25a25 (solute carrier family 25 (mitochondrial carrier, phosphate carrier), member 25): (TS28, knock-in reporter) PMID:24194600
- Mlxip (MLX interacting protein): (TS23, RNA in situ)
- Pde1b: (TS28, RT-PCR)
- Vim: (TS28, immunohistochemistry) PMID:23499552; (TS22, RNA in situ) PMID:14681479
- Ube4b: (TS22, RNA in situ) PMID:14681479
- Slc18a1 (solute carrier family 18 (vesicular monoamine), member 1): (TS28, knock-in reporter); (TS28, RT-PCR)
- Dbr1: (TS28, knock-in reporter) PMID:24194600
- Sfxn1: (TS28, knock-in reporter) PMID:24194600
- Tgif1: (TS28, RT-PCR) PMID:15749073; (TS26, RT-PCR) PMID:15749073; 1 more
- Grhl2: (TS22, RNA in situ) PMID:14681479; (TS25, RNA in situ) PMID:16831572; 3 more
- Zc3h6: (TS23, RNA in situ)
- Ahr: (TS23, RNA in situ) PMID:21267068; (TS23, RNA in situ)
- C2cd2: (TS22, RNA in situ) PMID:12466854
- Irgm1: (TS28, RT-PCR)
- Sipa1l1 (signal-induced proliferation-associated 1 like 1): (TS28, knock-in reporter) PMID:24194600
- Jarid2: (TS22, RNA in situ) PMID:14681479
- Id4: (TS23, RNA in situ)
- Rab3ip: (TS28, knock-in reporter) PMID:24194600
- Zfp937: (TS23, RNA in situ)
- Tgif2lx1: (TS23, RNA in situ)
- Drd4 (dopamine receptor D4): (TS28, RT-PCR)
- Neat1: (TS28, RNA in situ) PMID:21444682
- Epha3: (TS25, RNA in situ); (TS22, RNA in situ) PMID:14681479
- Gata1: (TS22, RNA in situ) PMID:14681479; (TS23, RNA in situ)
- Ascc1: (TS23, RNA in situ) PMID:21267068
- St8sia6: (TS23, RNA in situ)
- Ndufa5: (TS22, RNA in situ) PMID:14681479
- Anxa8: (TS23, RNA in situ); (TS23, RNA in situ) PMID:21267068; 1 more
- Bcar1: (TS28, RT-PCR)
- Rnf139: (TS23, RNA in situ)
- Grhl3: (TS26, RT-PCR) PMID:19494835; (TS28, RNA in situ); 8 more
- Pkp4 (plakophilin 4): (TS28, knock-in reporter) PMID:24194600
- Gabpb1: (TS23, RNA in situ)
- Cryaa: (TS22, RNA in situ) PMID:12466854
- Traf5: (TS23, RNA in situ)
- Papss1 (3'-phosphoadenosine 5'-phosphosulfate synthase 1): (TS22, RNA in situ) PMID:14681479
- Ndufv3: (TS22, RNA in situ) PMID:12466854
- Nr2f6: (TS22, RNA in situ) PMID:14681479
- Lyn: (TS28, RT-PCR)
- Hsd17b10: (TS22, RNA in situ) PMID:14681479
- Cpd: (TS22, RNA in situ) PMID:14681479
- Rab34: (TS28, knock-in reporter) PMID:24194600
- Rab40c: (TS28, knock-in reporter) PMID:24194600
- Hmgb1: (TS23, RNA in situ)
- Crip1: (TS28, RT-PCR); (TS23, RNA in situ)
- Klhl40: (TS23, RNA in situ)
- Acvrl1: (TS28, RT-PCR); (TS28, knock-in reporter)
- Pla2g2f: (TS22, RNA in situ) PMID:14681479
- Lig1: (TS22, RNA in situ) PMID:14681479
- Lss: (TS22, RNA in situ) PMID:12466854; (TS22, RNA in situ) PMID:14681479
- Rnf41: (TS23, RNA in situ)
- Zfp787: (TS23, RNA in situ)
- Patz1: (TS28, knock-in reporter) PMID:24194600; (TS22, RNA in situ) PMID:14681479
- Msx3: (TS23, RNA in situ)
- Igf2: (TS28, RT-PCR); (TS22, RNA in situ) PMID:14681479
- Plac9: (TS23, RNA in situ) PMID:21267068
- Ttc9: (TS26, western) PMID:22917536; (TS28, western) PMID:22917536
- Apc: (TS28, RT-PCR)
- Morc3: (TS22, RNA in situ) PMID:12466854
- Gnpda2: (TS28, knock-in reporter) PMID:24194600
- Kcnk1: (TS27, RNA in situ); (TS23, RNA in situ); 1 more
- Pawr: (TS23, RNA in situ) PMID:21267068
- Atp5mf (ATP synthase membrane subunit f): (TS22, RNA in situ) PMID:14681479
- Pnp: (TS22, RNA in situ) PMID:14681479
- Pfdn6: (TS28, knock-in reporter) PMID:24194600
- Lhx8: (TS23, RNA in situ)
- Myb: (TS23, RNA in situ)
- Crip3 (cysteine-rich protein 3): (TS23, RNA in situ)
- Oat: (TS22, RNA in situ) PMID:14681479
- Lims2: (TS23, RNA in situ); (TS28, northern) PMID:12651156
- Zfp764: (TS23, RNA in situ)
- Tlcd4: (TS23, RNA in situ)
- Rnf14: (TS23, RNA in situ)
- Fhl2: (TS23, RNA in situ)
- Tnfsf10: (TS28, knock-in reporter) PMID:24194600
- Castor1: (TS28, knock-in reporter) PMID:24194600
- Klf14 (Kruppel-like transcription factor 14): (TS28, knock-in reporter) PMID:24194600
- Antkmt: (TS28, knock-in reporter) PMID:24194600
- Rnf19a: (TS23, RNA in situ)
- Stat3: (TS23, RNA in situ); (TS28, RT-PCR)
- Nf2: (TS22, RNA in situ) PMID:14681479
- Nr2f1: (TS28, knock-in reporter) PMID:24194600
- Tcam1 (testicular cell adhesion molecule 1): (TS23, RNA in situ) PMID:21267068
- Rbpjl: (TS23, RNA in situ)
- Zfpm2: (TS23, RNA in situ)
- Cars1: (TS22, RNA in situ) PMID:14681479
- Sox11 (SRY (sex determining region Y)-box 11): (TS22, RNA in situ) PMID:14681479; (TS28, RT-PCR)
- Erg: (TS23, RNA in situ); (TS22, RNA in situ) PMID:14681479; 1 more
- Lmo2: (TS23, RNA in situ); (TS22, RNA in situ) PMID:14681479
- Gimap8 (GTPase, IMAP family member 8): (TS28, knock-in reporter) PMID:24194600
- Hsph1: (TS28, RT-PCR)
- Actr10: (TS22, RNA in situ) PMID:14681479
- Zfp108: (TS23, RNA in situ)
- Atp1a1 (ATPase, Na+/K+ transporting, alpha 1 polypeptide): (TS22, RNA in situ) PMID:14681479
- Rrp8 (ribosomal RNA processing 8): (TS28, knock-in reporter) PMID:24194600
- Hand2: (TS23, RNA in situ)
- Prkce: (TS23, RNA in situ)
- Mgp: (TS22, RNA in situ) PMID:14681479
- Hspb1: (TS28, RT-PCR); (TS28, knock-in reporter) PMID:24194600
- Wtip: (TS28, knock-in reporter) PMID:24194600
- Bak1: (TS28, RT-PCR)
- Timm22 (translocase of inner mitochondrial membrane 22): (TS28, knock-in reporter) PMID:24194600
- Atoh8: (TS23, RNA in situ)
- Zscan29: (TS23, RNA in situ)
- Onecut1: (TS23, RNA in situ)
- E2f5: (TS23, RNA in situ)
- Tdrp: (TS28, knock-in reporter) PMID:24194600
- Brcc3: (TS23, RNA in situ)
- Foxj2 (forkhead box J2): (TS22, RNA in situ) PMID:14681479; (TS23, RNA in situ)
- Gstm4 (glutathione S-transferase, mu 4): (TS22, RNA in situ) PMID:14681479
- Clpx (caseinolytic mitochondrial matrix peptidase chaperone subunit): (TS28, knock-in reporter) PMID:24194600
- Dcaf10: (TS28, knock-in reporter) PMID:24194600
- Tmem68: (TS23, RNA in situ)
- Hlf: (TS22, RNA in situ) PMID:14681479
- Fbxo41: (TS28, knock-in reporter) PMID:24194600
- Slc2a2: (TS28, knock-in reporter) PMID:24194600
- Krt8: (TS26, RNA in situ); (TS22, RNA in situ); 1 more
- Flt1: (TS28, RT-PCR)
- Greb1l: (TS23, RT-PCR) PMID:29100090
- 4933427D14Rik: (TS28, knock-in reporter) PMID:24194600
- Il10rb: (TS22, RNA in situ) PMID:14681479; (TS22, RNA in situ) PMID:12466854
- Elf2: (TS23, RNA in situ)
- Six6: (TS23, RNA in situ)
- Ing2: (TS28, knock-in reporter) PMID:24194600; (TS23, RNA in situ)
- Zyx: (TS23, RNA in situ)
- Prim2: (TS22, RNA in situ) PMID:14681479
- Zfp346: (TS28, knock-in reporter) PMID:24194600
- Scpep1: (TS28, western) PMID:16461364
- Acvr1: (TS28, knock-in reporter) PMID:24194600
- Skint4: (TS28, RT-PCR) PMID:18408721
- Rtn2: (TS23, RNA in situ)
- Ndfip2: (TS23, RNA in situ) PMID:21267068
- Atf2: (TS28, knock-in reporter) PMID:24194600; (TS23, RNA in situ)
- Manba: (TS22, RNA in situ) PMID:14681479
- Lmcd1: (TS23, RNA in situ)
- Auts2: (TS22, RNA in situ) PMID:14681479
- Nup43: (TS23, RNA in situ) PMID:21267068
- Stk38: (TS28, knock-in reporter) PMID:24194600
- Cacna2d2: (TS23, RNA in situ)
- Lrch2: (TS23, RNA in situ) PMID:21267068
- Dcc: (TS28, RT-PCR) PMID:8570174; (TS24, RNA in situ) PMID:9441666
- Mettl16: (TS28, knock-in reporter) PMID:24194600
- Hnrnpc (heterogeneous nuclear ribonucleoprotein C): (TS28, knock-in reporter) PMID:24194600
- Pou3f1: (TS23, RNA in situ)
- Cnr1: (TS22, RNA in situ) PMID:14681479; (TS28, RT-PCR)
- Atp8a1: (TS28, RT-PCR)
- Fermt2: (TS28, northern) PMID:16876785; (TS28, RT-PCR) PMID:16876785
- Ubox5: (TS23, RNA in situ)
- Melk: (TS22, RNA in situ) PMID:14681479
- Gcsam: (TS28, RT-PCR)
- Hspg2: (TS28, RT-PCR)
- Lmo7: (TS23, RNA in situ)
- Atp5mc3 (ATP synthase membrane subunit c locus 3): (TS22, RNA in situ) PMID:14681479
- Stc1: (TS28, northern) PMID:9794484
- Th: (TS24, immunohistochemistry) PMID:23454479
- Zbtb33: (TS23, RNA in situ)
- Zic2: (TS23, RNA in situ)
- Maob: (TS23, RNA in situ) PMID:21267068; (TS22, RNA in situ) PMID:14681479
- Drd5: (TS28, RT-PCR)
- Avpr1a: (TS28, RT-PCR)
- Ckb (creatine kinase, brain): (TS28, knock-in reporter) PMID:24194600; (TS22, RNA in situ) PMID:14681479
- Mir291a (microRNA 291a): (TS23, RNA in situ) PMID:21267068
- M6pr (mannose-6-phosphate receptor, cation dependent): (TS25, RNA in situ) PMID:1319896
- Txndc5: (TS28, knock-in reporter) PMID:24194600
- Sfn: (TS22, RNA in situ) PMID:14681479
- Zfhx2 (zinc finger homeobox 2): (TS23, RNA in situ)
- Atp6v0a1: (TS22, RNA in situ) PMID:14681479
- Upk3b: (TS26, RT-PCR) PMID:19494835
- Toe1: (TS28, knock-in reporter) PMID:24194600
- Fabp3: (TS28, RT-PCR)
- Apbb2: (TS28, knock-in reporter) PMID:24194600
- C1qtnf2: (TS23, RNA in situ) PMID:21267068
- Fkbp3: (TS22, RNA in situ) PMID:14681479
- Ube2m: (TS28, knock-in reporter) PMID:24194600
- Plagl1: (TS23, RNA in situ)
- Zfp97: (TS23, RNA in situ)
- Ube2c: (TS28, knock-in reporter) PMID:24194600
- Prr36: (TS27, RNA in situ); (TS23, RNA in situ)
- Chst2: (TS22, RNA in situ) PMID:14681479; (TS23, RNA in situ)
- Comt: (TS22, RNA in situ) PMID:14681479
- Zfp473: (TS23, RNA in situ)
- Alx3 (aristaless-like homeobox 3): (TS23, RNA in situ)
- Naca: (TS28, RT-PCR) PMID:25313962
- Zfp777: (TS23, RNA in situ)
- Zfp820: (TS23, RNA in situ)
- Bckdhb: (TS22, RNA in situ) PMID:14681479
- Fxr1: (TS28, RT-PCR) PMID:25313962
- Cnbp: (TS28, knock-in reporter) PMID:24194600; (TS28, RT-PCR)
- Tjp3: (TS27, RNA in situ); (TS23, RNA in situ)
- Hoxd10: (TS23, RNA in situ) PMID:21267068; (TS23, RNA in situ)
- Ikzf5: (TS28, knock-in reporter) PMID:24194600
- Wnt10b: (TS22, RNA in situ) PMID:14681479
- Nos3: (TS28, RT-PCR)
- Glb1: (TS22, RNA in situ) PMID:14681479
- Zfp275: (TS23, RNA in situ)
- Pax3: (TS23, RNA in situ)
- Chst3: (TS28, RT-PCR); (TS28, knock-in reporter)
- Srf: (TS23, RNA in situ); (TS23, RNA in situ) PMID:21267068
- Nck1: (TS28, knock-in reporter) PMID:24194600
- Rln3: (TS28, knock-in reporter) PMID:24194600
- Cavin1: (TS23, RNA in situ)
- Palb2: (TS28, knock-in reporter) PMID:24194600
- Adgre5: (TS28, knock-in reporter); (TS28, RT-PCR)
- Hmgn2: (TS23, RNA in situ)
- Rnf146: (TS23, RNA in situ)
- Phtf1: (TS28, knock-in reporter) PMID:24194600
- Rbm22: (TS28, knock-in reporter) PMID:24194600
- Tead1: (TS24, RNA in situ) PMID:8702974; (TS23, RNA in situ)
- Idh3a: (TS22, RNA in situ) PMID:14681479
- Zfp574: (TS23, RNA in situ)
- Ch25h: (TS28, knock-in reporter) PMID:24194600
- Ugt2b34: (TS22, RNA in situ) PMID:14681479
- F2rl1: (TS28, RT-PCR) PMID:20152175
- Cxxc1: (TS23, RNA in situ)
- Hs6st1: (TS22, RNA in situ) PMID:14681479; (TS23, RNA in situ) PMID:21267068
- Nr1h4: (TS23, RNA in situ)
- Prdm5: (TS23, RNA in situ)
- Ppargc1a: (TS23, RNA in situ)
- Dmp1: (TS28, knock-in reporter) PMID:24194600
- Sp4: (TS23, RNA in situ)
- Zfp9: (TS23, RNA in situ)
- Fzd4: (TS22, RNA in situ) PMID:14681479; (TS28, knock-in reporter) PMID:24194600
- Cacna2d3: (TS28, RT-PCR); (TS28, knock-in reporter) PMID:24194600
- Foxs1: (TS23, RNA in situ)
- Prkcsh: (TS28, knock-in reporter) PMID:24194600
- Mllt10: (TS23, RNA in situ)
- Lrrc3: (TS22, RNA in situ) PMID:14681479
- Adgre1: (TS28, immunohistochemistry) PMID:23499552
- Cacna1c: (TS28, RT-PCR); (TS28, knock-in reporter)
- Fdxacb1 (ferredoxin-fold anticodon binding domain containing 1): (TS28, knock-in reporter) PMID:24194600
- Lsp1: (TS24, RNA in situ) PMID:7706408
- Kpna2: (TS23, RNA in situ); (TS23, RNA in situ) PMID:17452023; 2 more
- Hmgb2: (TS23, RNA in situ); (TS22, RNA in situ)
- Gata5: (TS28, northern) PMID:9119112; (TS28, knock-in reporter) PMID:24194600; 3 more
- Braf: (TS26, RNA in situ) PMID:28973166; (TS28, RT-PCR)
- Aco1: (TS22, RNA in situ) PMID:14681479
- Bdh2: (TS22, RNA in situ) PMID:14681479
- Kti12: (TS28, knock-in reporter) PMID:24194600
- Ippk: (TS28, knock-in reporter) PMID:24194600
- Gsx1: (TS23, RNA in situ)
- Tbk1: (TS22, RNA in situ) PMID:14681479
- Foxa2: (TS23, RNA in situ); (TS24, RNA in situ); 2 more
- Cbx1: (TS22, RNA in situ) PMID:14681479
- Plxnb2: (TS22, RNA in situ) PMID:14681479
- Sema5a: (TS28, knock-in reporter); (TS28, RT-PCR); 1 more
- Cnot3: (TS28, western) PMID:21741365
- Nr4a2: (TS23, RNA in situ)
- Pnck: (TS22, RNA in situ) PMID:14681479; (TS22, RNA in situ) PMID:17953485
- Vps13c: (TS28, knock-in reporter) PMID:24194600
- Hmgxb3: (TS23, RNA in situ)
- Pcsk1n: (TS22, RNA in situ) PMID:14681479
- Npas1 (neuronal PAS domain protein 1): (TS23, RNA in situ)
- Ptpru: (TS28, knock-in reporter) PMID:24194600; (TS22, RNA in situ) PMID:14681479
- Zfp760: (TS23, RNA in situ)
- Abcg1: (TS28, RT-PCR)
- Kif5b: (TS22, RNA in situ) PMID:14681479
- Elovl5: (TS22, RNA in situ) PMID:14681479
- Lcor: (TS23, RNA in situ)
- Gdi2: (TS22, RNA in situ) PMID:14681479
- Fn1: (TS24, immunohistochemistry) PMID:8937746
- Slc1a5: (TS22, RNA in situ) PMID:14681479
- Zfp661: (TS23, RNA in situ)
- Tmprss15: (TS22, RNA in situ) PMID:12466854
- B3gnt5: (TS22, RNA in situ) PMID:14681479
- Mycl: (TS23, RNA in situ) PMID:21267068
- Mcm3ap: (TS22, RNA in situ) PMID:12466854
- Heyl: (TS23, RNA in situ)
- Stx2: (TS28, knock-in reporter) PMID:24194600
- Cpt2: (TS22, RNA in situ) PMID:14681479
- Zfp472: (TS23, RNA in situ)
- Tbx10: (TS23, RNA in situ)
- Dnttip1: (TS28, knock-in reporter) PMID:24194600
- Mllt6: (TS28, RT-PCR) PMID:21170927; (TS24, knock-in reporter) PMID:21170927
- Hsf2: (TS23, RNA in situ); (TS28, knock-in reporter) PMID:24194600
- Pitx2: (TS22, RNA in situ) PMID:14681479; (TS23, RNA in situ)
- Tspan13 (tetraspanin 13): (TS23, RNA in situ)
- Sdcbp: (TS23, RNA in situ)
- Elf5: (TS28, northern) PMID:9840936; (TS23, RNA in situ)
- Skor1: (TS24, RNA in situ) PMID:17292623
- Esr1: (TS24, RNA in situ) PMID:10330493; (TS23, RNA in situ); 1 more
- Csrp3: (TS23, RNA in situ)
- Zik1: (TS23, RNA in situ)
- Wdfy2: (TS23, RNA in situ)
- Sgk3: (TS22, RNA in situ) PMID:14681479
- Sox15: (TS28, RT-PCR)
- Mylk: (TS28, RT-PCR) PMID:11029314; (TS28, western) PMID:8764148; 2 more
- Pcsk6: (TS23, RNA in situ)
- Pbrm1 (polybromo 1): (TS23, RNA in situ)
- Cybb: (TS28, RT-PCR)
- Hsd17b2: (TS23, RNA in situ) PMID:21267068
- Ikzf3 (IKAROS family zinc finger 3): (TS28, knock-in reporter) PMID:24194600; (TS23, RNA in situ)
- Lmbr1: (TS28, RT-PCR)
- Thbd (thrombomodulin): (TS28, knock-in reporter) PMID:24194600
- Ttc39a: (TS23, RNA in situ) PMID:21267068
- Cacnb2: (TS28, knock-in reporter) PMID:24194600
- Arf1: (TS23, RNA in situ)
- Tpi1: (TS22, RNA in situ) PMID:14681479
- Nabp1: (TS23, RNA in situ)
- Ak2: (TS28, RT-PCR)
- Aldh2: (TS22, RNA in situ) PMID:14681479
- Pitx1: (TS23, RNA in situ) PMID:9226452; (TS23, RNA in situ) PMID:21267068; 2 more
- Bcl11b: (TS23, RNA in situ)
- Rxfp1: (TS28, RT-PCR) PMID:15256493
- Atf7: (TS23, RNA in situ)
- Fzd5: (TS28, knock-in reporter) PMID:24194600
- Wdr24: (TS28, knock-in reporter) PMID:24194600
- Tbx5: (TS23, RNA in situ)
- Rfx5: (TS23, RNA in situ)
- Zscan20 (zinc finger and SCAN domains 20): (TS23, RNA in situ)
- Nme2: (TS22, RNA in situ) PMID:14681479
- Adamts9: (TS28, knock-in reporter) PMID:24194600; (TS22, RNA in situ) PMID:15939373
- Pigh: (TS28, knock-in reporter) PMID:24194600
- Mrpl51: (TS28, knock-in reporter) PMID:24194600
- Lnx1: (TS23, RNA in situ)
- Tent4a: (TS28, knock-in reporter) PMID:24194600
- Amfr: (TS23, RNA in situ)
- Stat1: (TS23, RNA in situ); (TS28, RT-PCR)
- F8a: (TS23, RNA in situ) PMID:21267068
- Ppox: (TS28, RT-PCR)
- Xpo1: (TS22, RNA in situ) PMID:14681479
- Abl1 (Abl proto-oncogene 1, non-receptor tyrosine kinase): (TS22, RNA in situ) PMID:14681479
- Obox6: (TS23, RNA in situ)
- Zscan2: (TS23, RNA in situ)
- Ryk (receptor-like tyrosine kinase): (TS28, RT-PCR); (TS22, RNA in situ) PMID:14681479
- Tmem176b (transmembrane protein 176B): (TS22, RNA in situ) PMID:14681479
- Cop1: (TS23, RNA in situ)
- Smpx: (TS22, RNA in situ) PMID:14681479
- Stab2: (TS23, RNA in situ)
- Plpp2: (TS22, RNA in situ) PMID:14681479
- Gnpat: (TS22, RNA in situ) PMID:14681479
- Cd55b: (TS23, RNA in situ) PMID:21267068
- Ide: (TS22, RNA in situ) PMID:14681479; (TS23, RNA in situ) PMID:21267068
- Ank3: (TS28, RT-PCR) PMID:36627242
- Cer1: (TS28, RT-PCR)
- Prr15l (proline rich 15-like): (TS23, RNA in situ) PMID:21267068; (TS28, knock-in reporter) PMID:24194600
- Sprr1a: (TS23, RNA in situ) PMID:21267068; (TS22, RNA in situ) PMID:14681479; 1 more
- Mir205: (TS22, knock-in reporter) PMID:24116130; (TS28, RT-PCR) PMID:30982661
- Cyb5d2: (TS28, knock-in reporter) PMID:24194600
- Asz1: (TS23, RNA in situ)
- Hoxb8: (TS23, RNA in situ)
- Btbd7: (TS23, RNA in situ)
- Cd2bp2: (TS28, RT-PCR) PMID:26082520; (TS28, western) PMID:26082520
- Tnfrsf1b: (TS23, RNA in situ)
- Isx: (TS23, RNA in situ)
- Heg1: (TS28, knock-in reporter) PMID:24194600
- Cops4: (TS23, RNA in situ)
- Sox7: (TS23, RNA in situ)
- Zdhhc3: (TS23, RNA in situ)
- Cebpz: (TS28, RT-PCR)
- Mybl1: (TS23, RNA in situ)
- Zscan12: (TS23, RNA in situ)
- Zic3 (zinc finger protein of the cerebellum 3): (TS23, RNA in situ)
- Fkbp9: (TS23, RNA in situ) PMID:21267068
- Trim47: (TS23, RNA in situ)
- Nanog: (TS23, RNA in situ)
- Hnf1b (HNF1 homeobox B): (TS22, RNA in situ) PMID:14681479
- Ermp1: (TS28, knock-in reporter) PMID:24194600
- Borcs6: (TS28, knock-in reporter) PMID:24194600
- Pklr: (TS22, RNA in situ) PMID:14681479
- Tmod2: (TS28, knock-in reporter) PMID:24194600
- Meiosin: (TS23, RNA in situ)

Structure: bladder
The bladder (BL) (TS:22-TS:28) is comprised of urothelium of bladder (subdivided into layers and cell types), lamina propria of bladder (subdivided into layers), detrusor muscle of bladder and surrounded by an outer layer of bladder (subdivided into serosa of bladder or adventitia of bladder). Also includes vasculature of bladder and nerve of bladder. Derived from primitive bladder (TS:19-21). Bladder is also subdivided into regions; bladder fundus and bladder neck (subdivided into bladder trigone and ventral bladder neck). Part of the urogenital sinus and part of the urinary system.
Identifier: EMAPA:18321
Parent terms: part of urinary system; part of urogenital sinus; part of lower urinary tract
Child terms with annotated genes: urothelium of bladder (369); detrusor muscle of bladder (160); vasculature of bladder (48); lamina propria of bladder (136); nerve of bladder (15); bladder fundus (269); bladder wall (48); bladder mucosa (10); outer layer of bladder (79); bladder neck (197)
